Organism: Mus musculus
Source: Gene Ontology annotations
Aspect: biological process
Evidence codes: IBA biological aspect of ancestor; IDA direct assay; IEA electronic annotation; ISO sequence orthology; ISS sequence or structural similarity

Genes annotated directly (1):
- Crhbp (corticotropin releasing hormone binding protein): involved in, IDA PMID:27641503; IDA PMID:7556876; ISS; IBA; 2 more

GO term: negative regulation of corticotropin secretion
Any process that stops, prevents, or reduces the frequency, rate or extent of the regulated release of corticotropic hormone from a cell.
Identifier: GO:0051460
Synonyms: down regulation of adrenocorticotropin secretion; down-regulation of adrenocorticotropin secretion; downregulation of adrenocorticotropin secretion; negative regulation of ACTH secretion; negative regulation of adrenocorticotropic hormone secretion; negative regulation of adrenocorticotropin secretion
Parent terms: is a negative regulation of multicellular organismal process; is a regulation of corticotropin secretion; is a negative regulation of peptide hormone secretion
Regulates: negatively regulates corticotropin secretion
